Set: TGFBR1 human kinase ARCHS4 coexpression
Species: Homo sapiens
Database: Enrichr library ARCHS4 Kinases Coexp
Set type: genes whose expression correlates most with the named gene across public RNA-seq samples
Resource: http://amp.pharm.mssm.edu/archs4

Genes (299):
DAAM1, NUP155, ALG8, SMARCE1P2, SKIDA1, KIF20B, SGPL1, ARF6, RBBP4, CDH2, UBE2V2, SLC30A7, SLC5A8, NVL, MOSPD1, TBC1D5, BTF3P6, CTD-3214H19.4, EIF4E, SERINC5, CSTF1, TMTC3, PTCHD4, RB1CC1, RC3H2,
CCND2, LIX1, CCT5, SETX, PTGDR, P2RY11, LCLAT1, SAMD8, AGO1, ZSWIM6, TRGV3, ENAH, LIFR, PAFAH1B2, MARCKS, GAN, BUB1, MIR1915HG, SPCS3, DYNC2H1, GPX8, ZKSCAN2, MAPK6, DCP2, MIER1,
EML4, SALL4, BZW1, GTF2IP11, TEAD1, BCAT1, KRABD4, ARID5B, PTPRG, SKIL, NFYB, SINHCAF, SLC16A1, CALU, NUDCD2, YWHAZ, TNPO1, CTNNB1, RARS1, RAP2A, DCLRE1C, TOR1AIP2, COLGALT1, ARMCX5, CCNB1,
CSNK2A2, AEBP2, TLK1, ZNF157, SLC39A10, STRN3, WNK3, ADAM17, RP11-709A23.2, RNF217, RP11-365F18.1, SEC31A, EIF2S3, TAF1B, RAET1E, CDK1, SMARCAD1, MID1, BAG4, SLC38A2, SRSF6, ANP32E, DNAJC3, ZXDC, ZIC2,
PLEKHA5, MORF4L2, CCNG1, CNN3, CBX5, SERHL2, MAP1B, IAH1, RAI14, CXADR, TGIF2, LRFN3, SBNO1, MAD2L1, C6orf62, MTND2P12, TCF7L2, RIF1, THUMPD1, IDH1, EFNA5, CTD-2554C21.2, TMEM263, NR6A1, RO60,
BNIP2, SLC6A15, FBXO36, SHISA2, SMARCE1, KIF23, RANBP17, ZNF689, GNB4, TSPAN6, DIPK2A, CTC-479C5.12, DDX3X, RPS5P2, WTAP, BIRC5, USP22, KPNA2, MAK16, ECT2, RAP2C, RHOBTB3, DCUN1D4, POLE4, PPP4R3A,
SKA2, C18orf54, TRIM6, TRIM5, KIAA0232, TRIM59, ZNF286A, ZNF518B, BNIP3P17, CCDC138, ZFX, MMS22L, DEPDC1, UBA6, PPP1CB, THRAP3, DPYSL2, GYPB, KATNBL1P3, ETNK1, TIA1, RP3-363L9.1, EGLN1, TOP2A, SRP9,
SLF1, PPP6R3, MORF4L1, EXOSC8, ASPM, HAX1, CHMP2A, RP11-536L3.4, DEPDC1B, PRTG, CACUL1, ERBIN, SOX11, ANKRD10, C1orf198, SEPTIN11, CCNB2, IL10RB, BRCA2, GLI1, SRGAP2C, PAWR, FERMT2, ARID2, ROCK2,
YES1, CHD7, OLA1P3, PAN3, UGCG, PRPF40A, PLEKHA8, RRP15, TASOR, SLC25A32, SFPQ, RP11-571F15.2, IGDCC4, DCUN1D1, KPNA4, CPS1, RP11-665C16.1, SEMA3A, ADAM10, CENPE, ZBTB10, HSCB, ST6GALNAC3, CEP162, SDCBP,
ADH5, SAR1A, CDV3, TMPO, TMEM41B, G3BP1, RDX, GP5, PSMD14, SLC13A4, FRMPD1, ZNF121, HNRNPH1, MRPL42, OSTC, ATP6V1G1P7, HELLS, CEP70, RPS16P5, OPN1SW, TOR1A, GULP1, NAA15, SET, CSNK1A1,
FUBP1, LGSN, PHACTR2, SPRED1, RAP2B, CHD1, DRC2, GNAI3, TMEM33, RP11-788M5.3, AL928654.7, MOB1A, SUGT1, NEK2, SRSF3, PSMD12, AC138744.2, LSM12, DCD, TMEM170A, MYH10, TBL1XR1, BARD1, KNSTRN, LAMA1,
TXLNA, NHSL1, MAPK1IP1L, DNAJA2, ADNP, MIB1, CBX7, ZNF253, PKN2, PTBP2, HYCC1, LDHB, DERL2, CAPZA1, EAF1, SMAD2, RICTOR, TMEM98, GYPE, FGD6, SIKE1, NFIA, WNT3, RNF222
